Organism: Homo sapiens
Source: CellMarker 2.0
Tissue: Peripheral blood
Condition: normal

Marker genes (2):
- CD69 (CD69 molecule): experiment (PMID 33815388)
- NCAM1 (neural cell adhesion molecule 1): reported as CD56; experiment (PMID 33815388)

Cell type: Activated natural killer cell, Peripheral blood
Papers: Single Cell Analysis of Blood Mononuclear Cells Stimulated Through Either LPS or Anti-CD3 and Anti-CD28. Frontiers in immunology 2021 (PMID 33815388)
